# HIF1A (hypoxia inducible factor 1 subunit alpha)

Organism: Homo sapiens
Source: ChEA3 tissue library, upper GI
Content: genes co-expressed with the factor in samples of this tissue

Co-expressed genes (299):
IL6, BDKRB2, NAMPT, CTSB, MMP12, ZNF410, RP11-435F17.3, MMP9, NCF2, AL589743.1, AQP9, FCGR2B, CTSZ, CXCL1, GTF2IP14, MCL1, GALNT14, AC093616.4, MME, CCL18, CXCL8, PRAME, CXCL5, PRSS21, CXCL9,
CCL13, RP11-415I12.2, ME1, E2F4, CSF3, ZFY, P4HB, BCR, MAGEA4, ISY1-RAB43, GALNT2, FCGR3A, RP11-488L18.4, MAGEA1, ABCA4, MAGEA6, MAGEA9, CTSD, CTAG2, TDO2, OGFRL1, STEAP3, TMIGD3, MAGEA9B, IRGC,
IL7R, SLCO4A1, SPTLC1, CCL7, DHCR24, TFRC, RPS4Y1, SLC6A6, CT45A3, ACTG1P3, CSAG3, FBXW10B, NNMT, OS9, ADORA2BP1, CD163, TREM1, HYOU1, CTSL, AC009963.3, ANXA8L1, CTC-471F3.5, RP11-64D22.5, FBXL19, AP1B1,
TUBA1C, MMP14, CTTN, IRAK3, HMGN4, HCAR3, TAP1, GJB5, PHB1P9, SRXN1, DIO2, HHIPL2, MAPKBP1, SQOR, HCLS1, CYP27B1, ARK2N, MARCO, ADGRE1, CASP1P2, RP4-738P11.3, IRF6, WDR81, FADD, AC000095.9,
ARAP2, YAP1, MTHFD1P1, CDK3, RPL23AP42, CCL24, RUSF1, FURIN, COL7A1, CCDC71, GAPDHS, SLC39A7, SASH3, FDPS, FERMT3, IGLV5-52, ZFAT, MMP25, TLR2, RPN1, CD44, TNFAIP3, ANKRD18B, HIVEP2, HLA-E,
KRT3, ANKRD18EP, ZBTB45P2, FMO2, HSD11B1, PDXDC1, PCED1B, FAM91A1, TBC1D3B, OPLAH, LY6D, SPDYE2B, LCP1, SEC61A1, NOP14, H3C15, H3C14, CSNK1A1, UBC, HCG4P7, GPR84, COL5A3, LIF, RP4-669L17.8, IL20RB,
H2BC10, POLDIP2, AC068279.3, CD68, CLPB, ULBP2, RAB1B, IQGAP1, TPP1, LILRA3, HNRNPU, SUN2, TAP2, RP11-585F1.8, PPP1R9B, RIOX1, BMAL2, MUC22, MAGEA2B, OAS2, SH3TC1, CAMTA2, FLVCR2, SMURF1, TAOK1,
MAZ, TOMM40, DDX5, HK3, TPRG1, ARHGEF25, LGALS9B, KRT8P46, CYP4F29P, THBD, HTATIP2, ACTG1P10, CCN4, SH3BP1, RP11-27I1.4, CPEB2, NBEAP3, TBC1D14, KIAA0040, CYP19A1, ALDH3B2, TSKS, IL24, NQO1, GUCY2EP,
HAPSTR1, API5, RP11-274B21.2, LMO7, RP11-611O2.3, IFNWP19, LLNLF-176F2.1, SAA1, CD101, KCNJ4, FAM157A, GABRP, AC018755.18, ABTB3, CTB-75G16.1, BEND3P3, BHLHE40, GGT5, ZBTB45P1, CD59, ENTPD6, GLS, HCG4P3, CXCL3, RP11-496I2.5,
USP9Y, TBC1D2, DUXAP9, AC093724.2, OSMR, MALL, DLST, HNRNPA1P33, NDUFV2P1, COCH, CLCA4, FKBP4, DNASE1L1, NDUFA5P6, MYLK2, LAP3, RP11-275F13.3, PRSS44P, PCBP2, RBAK-RBAKDN, HCAR2, LY6K, PLEK, SBNO2, PAX9,
ZDHHC20, H2BC13, RP11-250H24.2, MX1, RP11-170L3.4, BMS1, NUTM2B, UGT1A6, APOE, ZNF710, PES1, SUV39H1, OAS1, KRT18P7, C6orf47, ADGRG3, MAX, GPR78, FAM25G, LDHAL6B, SLC7A11, S100A3, RP11-111K18.1, IL1R2, NT5C1B,
DYNC1H1, PRDX1P1, KRT18P34, H3C10, TP53TG3D, SHC1, CSPG4P11, SACK1G, KCTD11, SH2B2, EIF4G2, IL36RN, TUBA4A, SNX18P3, CPSF1P1, TRAV13-1, LGALS9C, LRRC37A15P, RP11-419C5.2, PYY2, SP140, MT1X, NLRP3P1, SPDYE2
